# familial chronic myelocytic leukemia-like syndrome

Organism: Mus musculus
Source: Rat Genome Database disease ontology annotations
Evidence codes: IAGP association of genotype and phenotype

A chronic myeloid leukemia characterized by chronic myelocytic leukemia in early infancy and absence of the BCR/ABL fusion gene (Philadelphia chromosome).

Genes annotated directly (1):
- Irf8 (interferon regulatory factor 8): IAGP from MouseDO

Identifier: DOID:0060761
Synonyms: Cml-Like Syndrome, Familial
Parent terms: is a chronic myeloid leukemia; is a Hereditary Neoplastic Syndromes
